# cellular response to redox state

Organism: Rattus norvegicus
Source: Gene Ontology annotations
Aspect: biological process
Evidence codes: IEP expression pattern; ISO sequence orthology

Any process that results in a change in state or activity of a cell (in terms of movement, secretion, enzyme production, gene expression, etc.) as a result of a stimulus indicating redox state. Redox state refers to the balance of oxidized versus reduced forms of electron donors and acceptors in an organelle, cell or organ; plastoquinone, glutathione (GSH/GSSG), and nicotinamide nucleotides (NAD+/NADH and NADP+/NADPH) are among the most important.

Genes annotated directly (5):
- Arhgdia (Rho GDP dissociation inhibitor alpha): involved in, IEP PMID:9665834
- Arhgdib (Rho GDP dissociation inhibitor beta): involved in, IEP PMID:9665834
- Nos2 (nitric oxide synthase 2): involved in, IEP PMID:21964032
- Smpd3 (sphingomyelin phosphodiesterase 3): acts upstream of or within, ISO
- Vasn (vasorin): acts upstream of or within, ISO

Identifier: GO:0071461
Synonyms: cellular redox signal response
Parent terms: is a response to redox state
